Set: positive regulation of apoptotic cell clearance (GO:2000427)
Species: Caenorhabditis elegans
Database: WormEnrichr library Coexpression Predicted GO Biological Process 2018
Set type: genes predicted for the term from their co-expression with genes already linked to it

Genes (169):
afd-1, agl-1, ain-2, anc-1, apb-1, apc-17, atf-7, atg-2, atg-9, atl-1, bet-1, cbp-1, cdc-14, cdh-4, ced-1, ceh-44, cmtr-1, cnt-2, cpt-1, csk-1, csnk-1, daf-1, daf-16, daf-2, daf-4,
daf-8, depd-5, dhc-1, dnc-1, dpy-22, dpy-27, dsh-1, dys-1, ebax-1, egl-10, egl-19, egl-27, ehs-1, emb-30, epc-1, epg-5, epg-7, exc-4, F46F11.1, frm-1, fzr-1, gcy-28, gon-2, hecd-1, hgap-2,
hipr-1, hmp-1, hmr-1, hpo-11, hsf-1, ina-1, ints-1, ipla-2, lat-1, let-19, let-23, let-363, let-418, let-526, let-711, let-765, lgl-1, lin-13, lin-59, lpd-3, lrk-1, lrp-2, maea-1, magi-1, mbk-2,
mel-11, mes-3, mig-10, mnk-1, mrck-1, mrp-6, ncl-1, nhl-2, nhx-4, nog-1, nsy-1, nxf-1, oga-1, ogt-1, oxi-1, pac-1, pad-1, pbrm-1, pek-1, pezo-1, phka-1, phkb-1, plx-1, pqn-80, ptp-3,
puf-9, pxf-1, rabx-5, rbc-1, rbr-2, rgl-1, rib-2, rin-1, rme-8, rnf-121, rpm-1, rrf-2, rsks-1, sam-10, sax-2, sax-3, sax-7, sca-1, scc-3, sdc-3, sek-1, sel-2, set-16, sma-1, sma-9,
smg-2, snx-27, sor-1, sos-1, spc-1, spk-1, spl-3, sqst-1, src-1, ssl-1, sup-37, syd-2, taf-2, tag-196, tat-5, tbc-14, tbc-9, ten-1, tftc-1, thoc-2, tol-1, trr-1, ubr-5, ulp-4, unc-16,
unc-26, unc-33, unc-40, unc-44, unc-68, unc-70, unc-73, unc-83, unc-84, vab-1, vab-10, ver-3, vps-11, vps-13D, vps-50, vps-54, W07E11.1, wnk-1, zfp-1
